isocitrate dehydrogenase (NAD+) activity
Candidozyma auris, Gene Ontology annotations

Catalysis of the reaction: isocitrate + NAD+ = 2-oxoglutarate + CO2 + NADH.

Identifier: GO:0004449
Synonyms: isocitrate dehydrogenase (NAD) activity; isocitrate:NAD+ oxidoreductase (decarboxylating); NAD dependent isocitrate dehydrogenase activity; NAD isocitrate dehydrogenase activity; NAD isocitric dehydrogenase activity; NAD-linked isocitrate dehydrogenase activity
Parent terms: is a isocitrate dehydrogenase [NAD(P)+] activity
Aspect: molecular function
Evidence codes: IEA electronic annotation

Genes annotated directly (2):
- CJI97_002825: enables, IEA
- CJI97_004289: enables, IEA
